Organism: Schizosaccharomyces pombe
Source: PomBase single-locus phenotype annotations

Genes whose perturbation gives this phenotype (1):
- bqt1 (bouquet formation protein Bqt1): bqt1delta (deletion, microscopy) PMID:27889481

Phenotype: abolished initial meiotic spindle pole body separation in meiosis I
A cellular process phenotype in which the initial release of duplicated spindle pole bodies that begins with the nucleation of microtubules from each SPB within the nucleus, and normally occurs as part of the first meiotic nuclear division, does not occur.
Identifier: FYPO:0007081
Synonyms: abolished initial meiotic spindle pole body separation in first meiotic nuclear division; abolished initial mitotic SPB separation in meiosis I; abolished meiotic spindle pole body separation during meiosis I; initial meiotic spindle pole body separation in meiosis I abolished
Parent terms: is a abnormal initial meiotic spindle pole body separation in meiosis I
